V5R(WBbt:0004876)
Caenorhabditis elegans, WormEnrichr library Anatomic Associations WormBase 2018

Set type: genes associated with an anatomical structure

Genes (18):
- scc-1 (Sister chromatid cohesion protein 1)
- nhr-25 (Nuclear hormone receptor family member nhr-25)
- kcnl-2 (Calmodulin-binding domain-containing protein)
- pry-1 (Axin-like protein pry-1)
- cki-1 (Cyclin-dependent kinase inhibitor 1)
- dpy-19 (C-mannosyltransferase dpy-19)
- peb-1 (FLYWCH-type zinc finger-containing protein peb-1)
- nhr-168 (Nuclear Hormone Receptor family)
- cam-1 (Tyrosine-protein kinase receptor cam-1)
- sox-2 (HMG box domain-containing protein;Transcription factor sox-2)
- egl-18 (Putative transcription factor egl-18)
- plx-1 (Sema domain-containing protein)
- ceh-20 (Homeobox protein ceh-20)
- daf-3 (Smad protein daf-3)
- ceh-16 (Homeobox protein engrailed-like ceh-16)
- cye-1 (G1/S-specific cyclin-E)
- ztf-6 (Zinc finger protein ztf-6)
- cdh-3 (Cadherin-3)
